Organism: Homo sapiens
Source: DIANA-TarBase v9 (part 3 of 3)

Targets supported by HITS-CLIP, PAR-CLIP, RNA-Seq (64):
- ANKRD52 (ankyrin repeat domain 52)
- BAHD1 (bromo adjacent homology domain containing 1)
- BCL11B (BCL11 transcription factor B)
- BCL7B (BAF chromatin remodeling complex subunit BCL7B)
- CCND2 (cyclin D2)
- CDKN1A (cyclin dependent kinase inhibitor 1A)
- CMPK1 (cytidine/uridine monophosphate kinase 1)
- CNNM4 (cyclin and CBS domain divalent metal cation transport mediator 4)
- CNOT6 (CCR4-NOT transcription complex subunit 6)
- CORO1C (coronin 1C)
- CPS1 (carbamoyl-phosphate synthase 1)
- CRACD (capping protein inhibiting regulator of actin dynamics)
- DUSP8 (dual specificity phosphatase 8)
- EEIG1 (estrogen-induced osteoclastogenesis regulator 1)
- EMP1 (epithelial membrane protein 1)
- ERCC4 (ERCC excision repair 4, endonuclease catalytic subunit)
- EREG (epiregulin)
- ETV3 (ETS variant transcription factor 3)
- FBXO28 (F-box protein 28)
- FBXO32 (F-box protein 32)
- FZD6 (frizzled class receptor 6)
- GNB1 (G protein subunit beta 1)
- HECW2 (HECT, C2 and WW domain containing E3 ubiquitin protein ligase 2)
- IL6R (interleukin 6 receptor)
- INTS14 (integrator complex subunit 14)
- IPO5 (importin 5)
- JAG2 (jagged canonical Notch ligand 2)
- KDM6B (lysine demethylase 6B)
- LARGE1 (LARGE xylosyl- and glucuronyltransferase 1)
- LCORL (ligand dependent nuclear receptor corepressor like)
- LHFPL2 (LHFPL tetraspan subfamily member 2)
- LIMK1 (LIM domain kinase 1)
- LRIG1 (leucine rich repeats and immunoglobulin like domains 1)
- MREG (melanoregulin)
- MTMR9 (myotubularin related protein 9)
- MYBL1 (MYB proto-oncogene like 1)
- NOTCH3 (notch receptor 3)
- PMEPA1 (prostate transmembrane protein, androgen induced 1)
- PODXL (podocalyxin like)
- RASSF3 (Ras association domain family member 3)
- RHOB (ras homolog family member B)
- RPS6KA5 (ribosomal protein S6 kinase A5)
- SEMA7A (semaphorin 7A (JohnMiltonHagen blood group))
- SESN2 (sestrin 2)
- SIK1 (salt inducible kinase 1)
- SMOC1 (SPARC related modular calcium binding 1)
- SP4 (Sp4 transcription factor)
- ST3GAL1 (ST3 beta-galactoside alpha-2,3-sialyltransferase 1)
- STX3 (syntaxin 3)
- STX6 (syntaxin 6)
- TBX3 (T-box transcription factor 3)
- TET3 (tet methylcytosine dioxygenase 3)
- TGIF1 (TGFB induced factor homeobox 1)
- TMCC1 (transmembrane and coiled-coil domain family 1)
- TMED8 (transmembrane p24 trafficking protein family member 8)
- TMEM167B (transmembrane protein 167B)
- TMEM250 (transmembrane protein 250)
- TMTC2 (transmembrane O-mannosyltransferase targeting cadherins 2)
- TNFRSF11A (TNF receptor superfamily member 11a)
- TOMM20 (translocase of outer mitochondrial membrane 20)
- TRAM1 (translocation associated membrane protein 1)
- TRIM2 (tripartite motif containing 2)
- VAT1 (vesicle amine transport 1)
- YTHDF3 (YTH N6-methyladenosine RNA binding protein F3)

Targets supported by HITS-CLIP, PAR-CLIP, RNA-Seq, qCLASH (2):
- MLLT6 (MLLT6, PHD finger containing)
- SDC4 (syndecan 4)

Targets supported by HITS-CLIP, PAR-CLIP, qCLASH (19):
- PPA2 (inorganic pyrophosphatase 2)
- TRIB1 (tribbles pseudokinase 1)
- LOC112694756 (uncharaterized LOC112694756)
- RPA2 (replication protein A2)
- ATAD5 (ATPase family AAA domain containing 5)
- MT-CYB (mitochondrially encoded cytochrome b)
- ZNF281 (zinc finger protein 281)
- KLF6 (KLF transcription factor 6)
- IGFBP3 (insulin like growth factor binding protein 3)
- NUP205 (nucleoporin 205)
- OTUD3 (OTU deubiquitinase 3)
- CTSA (cathepsin A)
- TOR1A (torsin family 1 member A)
- HSPA8 (heat shock protein family A (Hsp70) member 8)
- ETHE1 (ETHE1 persulfide dioxygenase)
- CREB3L2 (cAMP responsive element binding protein 3 like 2)
- FEM1C (fem-1 homolog C)
- SNX27 (sorting nexin 27)
- NCKAP1 (NCK associated protein 1)

Targets supported by HITS-CLIP, RNA-Seq (54):
- ACP3 (acid phosphatase 3)
- AFF3 (ALF transcription elongation factor 3)
- AMIGO1 (adhesion molecule with Ig like domain 1)
- CASTOR2 (cytosolic arginine sensor for mTORC1 subunit 2)
- CD200 (CD200 molecule)
- CHI3L1 (chitinase 3 like 1)
- CHST1 (carbohydrate sulfotransferase 1)
- CPEB1 (cytoplasmic polyadenylation element binding protein 1)
- CSPG4 (chondroitin sulfate proteoglycan 4)
- DGKI (diacylglycerol kinase iota)
- DTX4 (deltex E3 ubiquitin ligase 4)
- EGR3 (early growth response 3)
- ELAPOR1 (endosome-lysosome associated apoptosis and autophagy regulator 1)
- ENTREP3 (endosomal transmembrane epsin interactor 3)
- FAT3 (FAT atypical cadherin 3)
- GALNT4 (polypeptide N-acetylgalactosaminyltransferase 4)
- GPR137C (G protein-coupled receptor 137C)
- ICAM5 (intercellular adhesion molecule 5)
- IFITM10 (interferon induced transmembrane protein 10)
- IRS2 (insulin receptor substrate 2)
- JAM2 (junctional adhesion molecule 2)
- KALRN (kalirin RhoGEF kinase)
- KCNS2 (potassium voltage-gated channel modifier subfamily S member 2)
- KDM7A (lysine demethylase 7A)
- KLF5 (KLF transcription factor 5)
- LRP1B (LDL receptor related protein 1B)
- LRP2 (LDL receptor related protein 2)
- MEGF10 (multiple EGF like domains 10)
- MEX3B (mex-3 RNA binding family member B)
- MTURN (maturin, neural progenitor differentiation regulator homolog)
- NDNF (neuron derived neurotrophic factor)
- NDRG2 (NDRG family member 2)
- PGM2L1 (phosphoglucomutase 2 like 1)
- PHC2 (polyhomeotic homolog 2)
- PPP1R3F (protein phosphatase 1 regulatory subunit 3F)
- PREP (prolyl endopeptidase)
- PRLR (prolactin receptor)
- PTPN21 (protein tyrosine phosphatase non-receptor type 21)
- RAB39B (RAB39B, member RAS oncogene family)
- RGS7BP (regulator of G protein signaling 7 binding protein)
- RHOU (ras homolog family member U)
- SDHD (succinate dehydrogenase complex subunit D)
- SEMA4C (semaphorin 4C)
- SLC17A5 (solute carrier family 17 member 5)
- SLC40A1 (solute carrier family 40 member 1)
- SLCO4A1 (solute carrier organic anion transporter family member 4A1)
- SORBS2 (sorbin and SH3 domain containing 2)
- SPTBN2 (spectrin beta, non-erythrocytic 2)
- SYT7 (synaptotagmin 7)
- TDRKH (tudor and KH domain containing)
- TMEM132B (transmembrane protein 132B)
- TNFRSF1B (TNF receptor superfamily member 1B)
- TSPAN13 (tetraspanin 13)
- WNK3 (WNK lysine deficient protein kinase 3)

Targets supported by HITS-CLIP, qCLASH (10):
MT-ND4 GPI MT-CO1 CCNA2 HIF1AN PREPL ZFP36 TMSB4X RYR2 ALG2

Targets supported by PAR-CLIP (1257):
ABCA12, ABCA2, ABCB6, ABCC3, ABHD12, ABHD14B, ABHD5, ACADSB, ACKR3, ACOT7, ACTN4, ACTR3, ADA2, ADAR, ADCK2, ADGRL1, ADH5, ADORA2B, ADRM1, AEN, AHNAK, AIF1L, AK5, AKAP10, AKAP5,
ALAS1, ALDOC, ALG11, ALG5, ALG8, ALKBH2, ALKBH5, ALX1, AMMECR1, ANAPC15, ANAPC5, ANKRD33B, ANKS6, ANO1, ANO3, ANTXR1, ANXA1, ANXA4, AP1B1, AP3S2, APIP, APOL6, APOOL, AQP2, AQR,
AREL1, ARFGAP1, ARFGEF2, ARHGAP11A, ARHGAP11B, ARHGAP45, ARL13B, ARL17B, ARL2, ARL6IP5, ARMC6, ARMC8, ASB1, ASB7, ASF1A, ASF1B, ASPNAT, ASXL2, ATF6, ATF7-NPFF, ATG16L1, ATP13A2, ATP6AP1, ATP6V0A4, AVPI1,
B3GALT6, BACH1, BASP1, BBS10, BCCIP, BCL10, BCL11A, BCL3, BCL6, BCS1L, BEND4, BICRAL, BLMH, BLZF1, BNC2, BRINP2, BRMS1, BRPF1, BTBD1, BTN2A2, BUB1B, C11orf58, C12orf75, C18orf54, C19orf48P,
C1orf210, C1orf52, C2orf66, C2orf69, C3orf38, C4orf33, C6orf136, C8orf88, CA13, CALD1, CALHM2, CALR, CAMSAP1, CAPN1, CAPN10, CAPN15, CAPRIN2, CARMIL1, CASP3, CASP8, CASP9, CBFB, CBLL1, CBX2, CBX6,
CBX7, CBX8, CCAR2, CCDC134, CCDC32, CCDC90B, CCDC9B, CCL22, CCN1, CCN2, CCN3, CCNF, CCNL1, CD101, CD22, CD33, CD48, CD58, CD68, CD83, CDADC1, CDC123, CDC40, CDC42EP3, CDIP1,
CDK13, CDK18, CDK2AP2, CDKN1B, CDPF1, CDR2, CEBPG, CEBPZOS, CELF2, CENPH, CENPN, CEP15, CEP44, CEP89, CFAP20DC, CFHR5, CFL1, CFLAR, CGGBP1, CHD3, CHURC1, CIAPIN1, CIB1, CILK1, CISD2,
CIZ1, CLCN5, CLCN7, CLDN12, CLDN7, CLDND1, CLEC16A, CLN3, CLN6, CLSPN, CLSTN1, CLTA, CLUH, CMBL, CMTM7, CNNM3, CNOT12, CNTNAP3, COBLL1, COG8, COL6A1, COL6A2, COL9A3, COMT, COPS7B,
CORO7, COX10, COX7A2L, CPNE5, CPPED1, CPSF1, CR2, CRAT, CRK, CRTAP, CRYBG1, CRYBG2, CSGALNACT2, CSPP1, CSRNP1, CSRP1, CTCF, CTDSPL, CTNNA1, CTSC, CUL2, CUX1, CWC22, CXorf38, CYP2U1,
CYS1, DAB2IP, DAZAP2, DBF4, DCAF12, DCAF17, DCUN1D2, DDA1, DDIT4, DDX21, DDX47, DDX49, DDX51, DDX54, DENND2D, DEPP1, DGAT1, DHX16, DHX34, DIAPH2, DNAJB6, DNAJC15, DNAJC5, DNASE1, DNPEP,
DPM3, DPYSL3, DSC3, DSG1, DTNBP1, DUSP14, DUSP2, DUSP22, DUSP5, E2F2, ECHS1, EDRF1, EFHD2, EFNA2, EFNB1, EHMT1, EHMT2, EIF2B3, EIF2B5, EIF3A, EIF3I, EIF3J, EIF4B, EIF4G3, ELF1,
ELL, ELMO2, ELOC, EMB, EMC3, EML6, EMP3, ENO1, ENTPD5, ENTPD7, EOGT, ERAP1, ERLEC1, ERP29, ERRFI1, ESS2, ETFA, EVI5L, EXD2, EXOC5, EXOSC2, FAM107B, FAM120B, FAM162A, FAM241A,
FAM50B, FAM76B, FANCC, FANCI, FARP2, FASTK, FBRS, FBRSL1, FBXL17, FBXL22, FBXO46, FBXO7, FBXO8, FBXW8, FECH, FERMT3, FERRY3, FETUB, FGF2, FIBP, FIRRM, FKBP11, FLII, FLOT1, FMC1,
FN3KRP, FNIP1, FOS, FOXJ3, FOXK1, FOXN2, FOXP2, FOXP4, FOXRED1, FUCA2, FXR1, FYRD1, FZD2, G6PD, GAA, GABPB2, GALNT11, GALNT13, GALNT6, GAS1, GBA1, GBA2, GBP6, GCA, GCC1,
GCNT2, GDAP2, GID8, GIPC2, GLMP, GLP2R, GLS, GMPS, GNL3, GORASP1, GOSR1, GPAT4, GPATCH2, GPATCH2L, GPR157, GPR161, GPR174, GPR176, GPR25, GPR27, GPR65, GPT2, GRAMD1B, GRAMD4, GRINA,
GRK2, GSE1, GTF2IRD1, GUCY1A1, GUF1, GULP1, H1-0, H2AC13, H2AZ1, H2AZ2, H4C15, HAPSTR1, HASPIN, HDAC11, HDAC8, HDDC2, HDGF, HDLBP, HERPUD1, HEY2, HHEX, HLA-A, HLA-DRB5, HMGA1, HMGXB3,
HMGXB4, HOMER1, HOXA1, HOXA6, HOXA7, HOXB3, HR, HSP90AA1, HSP90B1, HSPA5, HTATIP2, HYCC1, ID2, IDH1, IDH2, IER3, IFI44, IFNAR2, IFT140, IFT46, IGF1, IGF2, IGF2BP1, IGLL5, IKZF2,
IKZF5, IL10RB, IL13RA1, IL2RB, INO80E, INPP4A, IPO13, IQGAP3, IRAK1, IRF1, IRF2, IRF8, ITGA4, ITPA, JCAD, JDP2, JMJD1C, JPT1, JPT2, JUND, KANK1, KATNAL1, KAZN, KCNAB2, KCNB1,
KCNG3, KCNN2, KDELR2, KDM4B, KHDRBS1, KIAA1143, KIAA1958, KIAA2013, KIF11, KIF18A, KIF18B, KIF1A, KLF11, KLF16, KLF9, KLHL11, KLHL3, KLLN, KMT2B, KMT2E, KRT81, L3MBTL1, L3MBTL3, LACTB2, LAMB3,
LAMP3, LAMTOR1, LANCL2, LARGE2, LARP1, LARS2, LENG8, LEPROTL1, LIG4, LIMA1, LIN28B, LLGL1, LLPH, LMAN1, LMO3, LONRF3, LPCAT3, LRPAP1, LRRC34, LTAP1, LTBP3, LUC7L2, LY6E, LYL1, LYPLA1,
LYRM2, MAB21L1, MACC1, MACROD2, MAF, MAFG, MAFK, MAGEB2, MAGEE1, MAIP1, MAN1A1, MAN2B1, MAP1S, MAP3K6, MAP3K7, MAP3K8, MAP4K1, MAP4K3, MAP7D1, MAP7D2, MAP9, MAPKAP1, MARCHF8, MARF1, MBP,
MC1R, MCCC1, MCFD2, MCOLN2, MCOLN3, MCPH1, MED1, MED21, MEF2D, MEGF8, MEMO1, METAP1D, METAP2, METRN, MFN2, MFSD1, MFSD11, MFSD12, MFSD8, MGAM2, MGAT3, MGRN1, MGST1, MICAL3, MIMS1,
MINK1, MIOS, MIS18A, MKLN1, MKNK2, MKRN3, MLF2, MLLT1, MMAB, MMD, MNT, MOB3C, MON1A, MOSMO, MOSPD2, MPDU1, MPHOSPH9, MPZ, MPZL2, MPZL3, MRFAP1L2, MRPL13, MRPL17, MRPL2, MRPL30,
MRPL35, MRPL36, MRPL38, MRPL43, MRPS11, MRPS18B, MRPS25, MRPS30, MRRF, MRTO4, MS4A1, MSC, MSRB3, MTA2, MTAP, MTBP, MTFR2, MTHFR, MTIF2, MTRES1, MTRR, MUC16, MUC5B, MXD1, MYBL2,
MYCBP, MYEOV, MYH13, MYH14, MYLIP, MYNN, MYO1C, MYORG, MYRF, MZB1, N4BP2L2, NAA11, NACA, NCBP2, NCF2, NCK1, NDC80, NDEL1, NDUFA12, NDUFA5, NDUFAF3, NDUFAF6, NDUFAF7, NECTIN1, NEK6,
NEXMIF, NFIB, NFRKB, NGRN, NHERF2, NHLH1, NHLRC2, NHS, NIP7, NIPAL1, NKAPD1, NKTR, NLE1, NLRP11, NMT2, NMUR2, NOC2L, NOC4L, NOL6, NOM1, NOP14, NOP58, NOPCHAP1, NOS3, NPHP3,
NR2F2, NRBP2, NRP2, NRTN, NSUN5, NTS, NUAK1, NUAK2, NUDCD1, NUDCD2, NUDCD3, NUDT16, NUP54, NUP58, NUP88, NUS1, NXF1, OAS3, OCLN, OPN3, OR1B1, ORC3, ORMDL1, OSGEPL1, OST4,
OTOGL, OTUD4, OTUD5, P3H2, PABPC3, PACSIN2, PALB2, PARP1, PAX6, PAXIP1, PBLD, PCCA, PCDH15, PCDHA10, PCDHA5, PCDHGB6, PCGF2, PCIF1, PCMT1, PCNX2, PDCD1LG2, PDE12, PDE3B, PDE8A, PDLIM3,
PDP1, PDRG1, PEF1, PFKFB4, PFN1, PFN2, PGAP2, PGAP6, PGD, PGK1, PGRMC1, PIBF1, PIGK, PIGW, PIGZ, PIK3C2A, PIK3CG, PIM2, PIP4K2C, PIP5K1C, PITX1, PKMYT1, PLA2G4A, PLCB3, PLCXD1,
PLEK, PLIN2, PLOD3, PLPBP, PLSCR3, PML, PNPO, PODXL2, POFUT1, POLDIP2, POLE3, POLR1A, POLR2F, POLR3C, POLR3E, POLR3G, POMP, POMT1, POPDC2, PPARD, PPHLN1, PPID, PPM1L, PPP1R14A, PPP1R21,
PPP2R1B, PPP2R5D, PPP3R1, PRCP, PRDM11, PRDM2, PRELID1, PRKAR1A, PRKX, PRPF18, PRRC2C, PRRG4, PSD3, PSMB2, PSMD3, PTCH1, PTDSS1, PTPA, PTPN18, PTPRN, PTRH2, PUF60, PXMP4, PXYLP1, QARS1,
QDPR, QTGAL, QTRT2, RAB11A, RAB14, RAB15, RAB1A, RAB21, RAB34, RAB8A, RABEP1, RABL3, RAC2, RAD18, RAD51C, RAG1, RALY, RAVER1, RB1, RBBP8, RBCK1, RBM20, RBM22, RBM38, RBM42,
RBPMS2, RCSD1, RDH13, RECK, RECQL4, REPIN1, RETREG2, RETSAT, REV1, REXO1, RFC2, RGL1, RGP1, RGS1, RHBDF2, RHEBL1, RIC1, RIC8A, RIMKLB, RIMOC1, RIMS3, RIOK2, RIPOR1, RNASEH2B, RNF111,
RNF170, RNF187, RNF31, RNF38, RNF40, RNF43, RNF6, RNH1, RNPS1, ROGDI, RORA, ROS1, RPL14, RPL15, RPL18, RPL22, RPL27A, RPL30, RPL8, RPP40, RPRD1B, RPS11, RPS29, RPS4X, RRN3,
RSRP1, RSU1, RTKN, RTN4, RTN4RL2, RTRAF, RTTN, RUNX1, RUNX3, RXFP1, RXFP2, RYK, S100A14, S1PR1, S1PR4, SAFB, SALL3, SAMD5, SAR1B, SARS1, SATB2, SBF1, SBK1, SCAF1, SCAMP5,
SCIN, SDC1, SDF2, SEC13, SEC14L4, SECISBP2, SELENOK, SEMA3A, SEMA4B, SEMA4D, SEMA6A, SENP2, SERAC1, SERBP1, SERINC3, SERPINH1, SERTAD2, SESN1, SETD4, SETD7, SF3A1, SFI1, SFPQ, SFSWAP, SH2B3,
SH2D2A, SH3BGRL, SH3BP5L, SH3GLB1, SH3RF2, SHISA8, SHISA9, SIAH1, SIGMAR1, SIN3A, SIRT7, SKIC3, SLC16A10, SLC1A2, SLC25A10, SLC25A19, SLC30A1, SLC30A8, SLC35A1, SLC35A2, SLC35B4, SLC38A10, SLC39A10, SLC39A3, SLC39A8,
SLC41A3, SLC46A1, SLC52A2, SLC5A6, SLC60A1, SLC61A1, SLC68A1, SLCO3A1, SLCO5A1, SLITRK2, SLITRK6, SLX4, SMAD9, SMARCAL1, SMARCE1, SMG5, SMIM5, SMN2, SMYD2, SMYD5, SNAP23, SNAP29, SNAPC2, SNED1, SNIP1,
SNRPD3, SNTB1, SNX25, SNX9, SOCS1, SOCS2, SORL1, SOS1, SOX12, SP110, SPATA22, SPATS2, SPHK2, SPN, SPNS1, SPRED2, SPSB3, SQSTM1, SRC, SREBF1, SRFBP1, SRGAP2C, SRP9, SRPK1, SSBP4,
SSR4, SSU72, ST3GAL3, ST7, STAG1, STAG2, STARD10, STAT1, STAU2, STK11, STK11IP, STK17A, STK25, STK35, STMN1, STXBP4, SUB1, SUDS3, SUMO2, SUMO3, SUSD2, SWSAP1, SYNPO, SYT17, SYVN1,
SZRD1, SZT2, TAB1, TACC3, TACO1, TACR3, TAF1B, TAF1C, TAF8, TAL1, TANGO2, TAP2, TAPBP, TATDN2, TBC1D24, TBX15, TBX19, TBX6, TCAP, TCF12, TCF4, TCFL5, TCIM, TCN2, TENM1,
TENT4B, TENT5A, TEP1, TERF2, TESK1, TET1, TEX22, TEX261, TFAM, TFAP2A, TFEB, THOC7, THRA, THRAP3, THY1, TICRR, TIGAR, TIGD4, TIMM17A, TIMM21, TIPE1, TIPIN, TK1, TLL2, TLR10,
TM6SF2, TMA7, TMBIM6, TMCC2, TMED9, TMEM11, TMEM115, TMEM123, TMEM14A, TMEM165, TMEM177, TMEM182, TMEM184A, TMEM184B, TMEM198, TMEM200C, TMEM242, TMEM248, TMEM43, TMEM59, TMEM64, TMEM70, TMEM88, TMEM9, TMEM94,
TMPPE, TMX3, TNFAIP2, TNFRSF13C, TNFRSF21, TNFRSF8, TNFSF4, TNIP1, TNRC6A, TOM1L2, TONSL, TOR1AIP2, TOR1B, TP53, TP53I13, TPCN1, TPD52, TPM1, TPO, TPR, TRAF4, TRAK2, TRAPPC14, TRIM11, TRIM25,
TRIM38, TRIM39, TRIM4, TRIM47, TRIM59, TRMT10A, TRMT13, TRMT61A, TRMU, TROAP, TRPC3, TRPM6, TSC22D1, TSEN34, TSEN54, TSG101, TSLIG2, TSN, TSNARE1, TSPAN1, TSPAN12, TSPAN3, TTC28, TTC31, TTI2,
TTLL12, TUBGCP2, TUT1, TXNL1, TXNL4A, TYK2, TYW1, TYW1B, U2AF2, UAP1L1, UBAP1, UBAP2L, UBC, UBE2D2, UBXN2A, UBXN2B, UCHL3, UGP2, ULBP1, ULK3, UMAD1, UNC45A, URGCP, USF1, USP19,
USP30, USP44, USP49, VAMP2, VCF1, VGLL4, VHLL, VPS51, VPS54, VTI1A, WDR13, WDR24, WDR33, WDR44, WDR5, WDR59, WDR62, WDR75, WDR76, WDR82, WDR90, WNT10A, WNT3A, WRAP53, WSB1,
XKR8, XPO1, YKT6, YME1L1, YTHDC2, YWHAH, YY1, ZBED3, ZBTB25, ZBTB38, ZBTB39, ZBTB40, ZBTB45, ZCCHC7, ZDHHC21, ZEB1, ZER1, ZFP36L1, ZFP90, ZFX, ZKSCAN2, ZMYM5, ZNF195, ZNF2, ZNF217,
ZNF227, ZNF236, ZNF263, ZNF268, ZNF280B, ZNF283, ZNF287, ZNF3, ZNF317, ZNF333, ZNF337, ZNF358, ZNF37A, ZNF410, ZNF416, ZNF431, ZNF439, ZNF45, ZNF473, ZNF507, ZNF518A, ZNF529, ZNF544, ZNF562, ZNF570,
ZNF584, ZNF598, ZNF613, ZNF614, ZNF620, ZNF622, ZNF623, ZNF638, ZNF667, ZNF7, ZNF71, ZNF714, ZNF717, ZNF738, ZNF740, ZNF749, ZNF776, ZNF780A, ZNF800, ZNF804A, ZNF808, ZNF81, ZNF813, ZNF845, ZNF862,
ZNF891, ZNHIT3, ZNRF3, ZSCAN12, ZSCAN20, ZSWIM8, ZYG11A

Targets supported by PAR-CLIP, RNA-Seq (28):
AHR, ATP13A3, CCNG2, CD59, CDCP1, CDK6, CLDN4, CPT2, CREB5, CSF3, CXCL6, EXPH5, FICD, GCLC, GLIS3, GPR153, ITGB1, KCNN3, KLF13, KLHL21, LZTS3, NTN1, NTSR1, PMAIP1, REST,
SGK3, SLC39A14, SNX8

Targets supported by PAR-CLIP, qCLASH (3):
- KIRREL1 (kirre like nephrin family adhesion molecule 1)
- METAP1 (methionyl aminopeptidase 1)
- MT-ND4L (mitochondrially encoded NADH 4L dehydrogenase)

Targets supported by RNA-Seq (245):
ABTB1, ACP7, ACTG2, ADAM12, ADAM8, ADAMDEC1, ADAMTS18, ADCY4, ADCY8, ADM2, ADORA2A, AMPD3, APC2, ARSG, ASPHD1, ATF5, ATOSB, ATP10B, ATP2A3, ATP6V1G2-DDX39B, B3GALT4, BAALC, BEAN1, BHMT, BMP2,
BTBD9, C5AR2, C9orf72, CACFD1, CACHD1, CACNA1G, CATSPERE, CBLN2, CCDC184, CCL3, CCL3L3, CCL5, CCNE1, CEND1, CFAP99, CLDN14, CLSTN2, CMKLR1, COL10A1, COQ8A, COXFA4L3, CSDC2, CSF2, CTXN1, CXCL1,
CXCL2, CXCL3, CXCL8, CXCL9, CYB561A3, CYB561D1, CYP19A1, CYP27A1, CYP2E1, CYTH4, DACT1, DCHS1, DIRAS3, DNAH7, DNAJB5, DOK6, DUSP3, DYNLT4, EBF4, EFR3B, ELFN1, ELOVL3, EML5, EMX1, ENOSF1,
EPOP, ERC2, ERFE, ESYT3, FAM216B, FBXO33, FCGR1A, FER1L6, FNDC4, FOLR3, FOSB, FOXQ1, FRAT1, GALNT18, GDPD3, GEM, GJB2, GP5, GPR137B, GPR35, GPR68, GREM1, GREM2, GRK5, H1-6,
HAS3, HDAC9, HMOX1, IGDCC4, IGFN1, IL1B, IL1RN, IL24, INA, INAFM2, IQCN, IRAK2, ITPRIPL1, KCNC3, KCNG1, KLRD1, L1CAM, LAMC2, LAT, LCNL1, LMTK1, LPXN, LRFN5, LRRC10B, LRRC15,
LRRC57, LSM14B, MAFF, MEGF6, MFAP3L, MGLL, MMP11, MMP19, MMP3, MRPL18, MSANTD3-TMEFF1, MYBPH, MYO1D, NCALD, NEK10, NFKBIE, NHSL2, NKD2, NLRP10, NPTXR, NRG1, NTNG2, NUCLEOLIN, NUDT9, OCIAD1,
OLFM2, OPCML, OR5B21, ORMDL3, PDE4C, PDGFRL, PDLIM4, PDPN, PF4V1, PI3, PITRM1, PLAU, PLEKHB2, PLPP2, PMVK, PPP1CA, PPP1R15A, PRDM1, PRDM8, PRDX1, PRSS22, PRSS23, PRX, PSD, PSD4,
PTGDR, RAB38, RASD2, RBMXL3, RBP1, RGS3, RIMS2, RIPK4, RIPOR3, RNF112, RRAD, RRBP1, RXFP3, SCG5, SCNN1D, SEPTIN3, SERPINA12, SERPINA9, SERPINB4, SERPINB7, SHANK1, SHC2, SIGLEC15, SLC16A6, SLC25A53,
SLC27A3, SLC35B2, SLC43A3, SLC7A7, SLC8A3, SMIM38, SOX17, SPATA31F1, SPATA31H1, SPHK1, SPINT1, SPMIP1, SPPL3, SPRN, ST6GALNAC2, ST6GALNAC6-1, STARD9, SULT1C2, SYCP2, TAC3, TAGLN3, TAS2R50, TC2N, TDO2, TDP2,
TEX30, TGFB3, TLR2, TMC7, TMCC3, TMED2, TMEFF2, TMEM132A, TMEM150A, TMEM51, TMTC4, TP53I11, TPTEP2-CSNK1E, USP12, VNN1, VWCE, WNT16, ZMAT1, ZNF57, ZSWIM4

Targets supported by qCLASH (10):
- MT-ATP6 (mitochondrially encoded ATP synthase 6)
- MT-ND5 (mitochondrially encoded NADH dehydrogenase 5)
- ZNF780B (zinc finger protein 780B)
- MT-ND1 (mitochondrially encoded NADH dehydrogenase 1)
- RPL18A (ribosomal protein L18a)
- COIL (coilin)
- PSMB3 (proteasome 20S subunit beta 3)
- THSD7A (thrombospondin type 1 domain containing 7A)
- MT-CO3 (mitochondrially encoded cytochrome c oxidase III)
- LRRK1 (leucine rich repeat kinase 1)

microRNA: hsa-miR-130b-3p
